COL7A1
Homo sapiens, Harmonizome dataset Pathway Commons Protein-Protein Interactions

collagen, type VII, alpha 1. This gene encodes the alpha chain of type VII collagen. The type VII collagen fibril, composed of three identical alpha collagen chains, is restricted to the basement zone beneath stratified squamous epithelia. It functions as an anchoring fibril between the external epithelia and the underlying stroma. Mutations in this gene are associated with all forms of dystrophic epidermolysis bullosa. In the absence of mutations, however, an acquired form of this disease can result from an autoimmune response made to type VII collagen. [provided by RefSeq, Jul 2008] (NCBI Entrez Gene Database, 1294)

Link: http://www.ncbi.nlm.nih.gov/gene/1294
Set type: interacting protein
Association: protein-protein associations from low-throughput or high-throughput protein-protein interaction data
Measurement: association by data aggregation

Genes (30):
HSPA8 LAMB3 PLOD3 P3H2 SHKBP1 FBXL2 LAMA5 ITGAV ZC3H7A TLL2 CBFB CRTAP LAMA1 FN1 MIA3 P3H3 LRRC57 COLGALT2 MMP2 COL1A1 P3H1 COLGALT1 PPIB COL4A1 THBS1
LAMC2 PLOD1 PLOD2 BMP1 TLL1
